# Depression

Organism: Rattus norvegicus
Source: miEAA, MNDR mature

microRNAs (4):
- rno-miR-182
- rno-miR-326-3p
- rno-miR-10b-5p
- rno-miR-9a-5p
